ABprpppapp
Caenorhabditis elegans, WormBase anatomy annotations

embryonic cell

Identifier: WBbt:0006484
Parent terms: is a apoptotic cell; is a embryonic cell

Genes expressed here (8):
- egl-18 (Putative transcription factor egl-18): WBPaper00004833
- elt-6 (Transcription factor elt-6): WBPaper00004833
- eor-1 (C2H2-type domain-containing protein;Zinc finger protein): WBPaper00040986
- fkh-4 (Forkhead box protein fkh-4): WBPaper00040986
- hcp-3 (Histone H3-like centromeric protein hcp-3): uncertain, WBPaper00005281
- let-23 (Receptor tyrosine-protein kinase let-23;receptor protein-tyrosine kinase): WBPaper00045626
- R144.3 (C2H2-type domain-containing protein): WBPaper00040986
- ten-1 (EGF-like domain-containing protein;Teneurin-1;Tox-GHH domain-containing protein): WBPaper00025239
